Organism: Rattus norvegicus
Source: Gene Ontology annotations
Aspect: molecular function
Evidence codes: IBA biological aspect of ancestor; IEA electronic annotation; ISO sequence orthology; ISS sequence or structural similarity

Genes annotated directly (7):
- Kdm1a (lysine demethylase 1A): enables, ISS; ISO
- Phf8 (PHD finger protein 8): enables, ISO
- Kdm7a (lysine demethylase 7A): enables, IEA; ISO
- Rsbn1 (round spermatid basic protein 1): enables, IBA; IEA; ISO
- Rad23b (RAD23 nucleotide excision repair protein B): enables, ISS; IEA; ISO
- Rad23a (RAD23 nucleotide excision repair protein A): enables, IEA; ISO
- Phf2 (PHD finger protein 2): enables, IEA; ISO

GO term: histone H4K20 demethylase activity
Catalysis of the removal of the methyl group from a modified lysine residue at position 20 of the histone H4 protein. This is a dioxygenase reaction that is dependent on Fe(II) and 2-oxoglutarate.
Identifier: GO:0035575
Synonyms: histone demethylase activity (H4-K20 specific); histone demethylase activity (H4K20-specific); histone H4-K20 demethylase activity; histone H4-methyl-lysine-20 demethylase activity; histone H4K20me demethylase activity
Parent terms: is a 2-oxoglutarate-dependent dioxygenase activity; is a histone H4 demethylase activity
